positive regulation of glial cell migration
Homo sapiens, Gene Ontology annotations

Any process that activates or increases the frequency, rate or extent of glial cell migration.

Identifier: GO:1903977
Synonyms: positive regulation of glia cell migration; up regulation of glia cell migration; up regulation of glial cell migration; up-regulation of glia cell migration; up-regulation of glial cell migration; upregulation of glia cell migration
Parent terms: is a positive regulation of cell migration; is a regulation of glial cell migration
Regulates: positively regulates glial cell migration
Child terms with annotated genes: positive regulation of Schwann cell migration (2); positive regulation of microglial cell migration (6); positive regulation of astrocyte chemotaxis (1)
Aspect: biological process
Evidence codes: IMP mutant phenotype

Genes annotated directly (1):
- CRKL (CRK like proto-oncogene, adaptor protein): involved in, IMP PMID:23959425

Further genes annotated to more specific terms (9):
- CCL3 (C-C motif chemokine ligand 3)
- CCR2 (C-C motif chemokine receptor 2)
- CSF1 (colony stimulating factor 1)
- CX3CL1 (C-X3-C motif chemokine ligand 1)
- MIR221 (microRNA 221)
- MIR222 (microRNA 222)
- P2RX4 (purinergic receptor P2X 4)
- P2RY12 (purinergic receptor P2Y12)
- TREM2 (triggering receptor expressed on myeloid cells 2)
